positive regulation of protein kinase B signaling (GO:0051897)
Rattus norvegicus, miEAA, GO Annotations indirect mature

microRNAs (17):
rno-miR-1-3p, rno-miR-124-3p, rno-miR-150-5p, rno-miR-181a-5p, rno-miR-203a-3p, rno-miR-206-3p, rno-miR-208a-3p, rno-miR-21-5p, rno-miR-214-3p, rno-miR-25-3p, rno-miR-29a-3p, rno-miR-29b-3p, rno-miR-30c-1-3p, rno-miR-320-3p, rno-miR-378a-3p, rno-miR-384-5p, rno-miR-92b-3p
